mitotic recombination
Saccharomyces cerevisiae S288C, Gene Ontology annotations

The exchange, reciprocal or nonreciprocal, of genetic material between one DNA molecule and a homologous DNA region that occurs during mitotic cell cycles.

Identifier: GO:0006312
Parent terms: is a DNA recombination
Child terms with annotated genes: telomere maintenance via recombination (42); gene conversion at mating-type locus (5)
Aspect: biological process
Evidence codes: IBA biological aspect of ancestor; IEA electronic annotation; IMP mutant phenotype; IPI physical interaction

Genes annotated directly (19):
- ARP8 (Arp8p): involved in, IMP PMID:17320816
- IRC11 (Dubious open reading frame; unlikely to encode a functional protein, based on available experimental and comparative sequence data; partially overlaps the uncharacterized gene YOR012C; null mutant displays increased levels of spontaneous Rad52 foci): involved in, IMP PMID:18085829
- IRC14 (Dubious open reading frame; unlikely to encode a functional protein, based on available experimental and comparative sequence data; partially overlaps the verified gene YOR136W; null mutant displays increased levels of spontaneous Rad52 foci): involved in, IMP PMID:18085829
- IRC15 (Irc15p): involved in, IMP PMID:18085829
- IRC16 (Irc16p): involved in, IMP PMID:18085829
- IRC19 (Irc19p): involved in, IMP PMID:18085829
- IRC4 (Irc4p): involved in, IMP PMID:18085829
- IRC5 (putative ATPase): involved in, IMP PMID:18085829
- IRC8 (Irc8p): involved in, IMP PMID:18085829
- IRC9 (Irc9p): involved in, IMP PMID:18085829
- MSH2 (mismatch repair ATPase MSH2): involved in, IMP PMID:8849883; IBA; IEA
- MSH3 (mismatch repair protein MSH3): involved in, IMP PMID:8849883; IBA
- RAD1 (ssDNA endodeoxyribonuclease RAD1): involved in, IMP PMID:3065620; IBA
- RAD10 (DNA repair protein RAD10): involved in, IMP PMID:2188090
- RAD51 (recombinase RAD51): involved in, IBA; IEA
- RFA1 (replication factor A subunit protein RFA1): involved in, IPI PMID:1522601; IMP PMID:7969128
- RFA2 (Rfa2p): involved in, IPI PMID:1522601; IPI with RFA1 PMID:2554144
- RFA3 (Rfa3p): involved in, IPI PMID:1522601; IPI with RFA1 PMID:2554144
- SGS1 (ATP-dependent DNA helicase SGS1): involved in, IEA

Genes annotated directly: involved in, IBA (4):
RAD57 RAD52 RAD59 DMC1

Complexes and other annotated entities (1):
- Replication protein A complex: involved in, IPI PMID:1522601

Further genes annotated to more specific terms (38):
- MEC3 (Mec3p)
- YEL077C (Y' element ATP-dependent helicase)
- YRF1-4 (Y' element ATP-dependent helicase protein 1 copy 4)
- YLL067C (Y' element ATP-dependent helicase)
- BRE1 (E3 ubiquitin-protein ligase BRE1)
- YRF1-5 (Y' element ATP-dependent helicase protein 1 copy 5)
- YRF1-3 (Y' element ATP-dependent helicase protein 1 copy 3)
- NHP10 (Nhp10p)
- YRF1-6 (Y' element ATP-dependent helicase protein 1 copy 6)
- PCC1 (chromatin DNA-binding EKC/KEOPS complex subunit PCC1)
- IES3 (Ies3p)
- PIF1 (DNA helicase PIF1)
- IES4 (Ies4p)
- TLC1 (ncRNA)
- YIL177C (Y' element ATP-dependent helicase)
- YLL066C (Y' element ATP-dependent helicase)
- YJL225C (Y' element ATP-dependent helicase)
- HO (Hop)
- TOP2 (DNA topoisomerase 2)
- YRF1-2 (Y' element ATP-dependent helicase protein 1 copy 2)
- INO80 (chromatin-remodeling ATPase INO80)
- BUD32 (serine/threonine protein kinase BUD32)
- CGI121 (Cgi121p)
- KAE1 (tRNA N6-adenosine threonylcarbamoyltransferase)
- RAD50 (MRX complex DNA-binding subunit)
- EXO1 (Rad2 family nuclease EXO1)
- IES5 (Ies5p)
- SAE2 (ssDNA endodeoxyribonuclease SAE2)
- YRF1-7 (Y' element ATP-dependent helicase protein 1 copy 7)
- RAD54 (DNA-dependent ATPase RAD54)
- RAD6 (E2 ubiquitin-conjugating protein RAD6)
- YRF1-8 (Y' element ATP-dependent helicase protein 1 copy 8)
- RAD27 (multifunctional nuclease RAD27)
- YRF1-1 (Y' element ATP-dependent helicase protein 1 copy 1)
- TOP3 (DNA topoisomerase 3)
- GON7 (chromatin DNA-binding EKC/KEOPS complex subunit GON7)
- YML133C (Y' element ATP-dependent helicase)
- MEC1 (protein kinase MEC1)
